Gene list: Ganglioside GQ1c (d18:0/24:1(15Z))
Species: Homo sapiens
Database: Harmonizome dataset HMDB Metabolites of Enzymes
Link: http://www.hmdb.ca/metabolites/HMDB11943
Set type: metabolite
Association: protein-metabolite associations by manual literature curation
Measurement: association by literature curation

Genes (39):
- PIGH (phosphatidylinositol glycan anchor biosynthesis class H)
- GBA2 (glucosylceramidase beta 2)
- PIGB (phosphatidylinositol glycan anchor biosynthesis class B)
- PIGA (phosphatidylinositol glycan anchor biosynthesis class A)
- GPAA1 (glycosylphosphatidylinositol anchor attachment 1)
- CD1C (CD1c molecule)
- CD1A (CD1a molecule)
- PIGG (phosphatidylinositol glycan anchor biosynthesis class G (EMM blood group))
- PIGC (phosphatidylinositol glycan anchor biosynthesis class C)
- PIGF (phosphatidylinositol glycan anchor biosynthesis class F)
- PIGT (phosphatidylinositol glycan anchor biosynthesis class T)
- PLEKHA8 (pleckstrin homology domain containing A8)
- PLEKHA8P1 (pleckstrin homology domain containing A8 pseudogene 1)
- PIGW (phosphatidylinositol glycan anchor biosynthesis class W)
- PIGP (phosphatidylinositol glycan anchor biosynthesis class P)
- CD1E (CD1e molecule)
- PIGV (phosphatidylinositol glycan anchor biosynthesis class V)
- PIGU (phosphatidylinositol glycan anchor biosynthesis class U)
- B3GNT5 (UDP-GlcNAc:betaGal beta-1,3-N-acetylglucosaminyltransferase 5)
- PIGX (phosphatidylinositol glycan anchor biosynthesis class X)
- GLTP (glycolipid transfer protein)
- PIGL (phosphatidylinositol glycan anchor biosynthesis class L)
- B3GALT5 (beta-1,3-galactosyltransferase 5)
- GBGT1 (globoside alpha-1,3-N-acetylgalactosaminyltransferase 1 (FORS blood group))
- PIGK (phosphatidylinositol glycan anchor biosynthesis class K)
- LBP (lipopolysaccharide binding protein)
- NPC2 (NPC intracellular cholesterol transporter 2)
- PIGO (phosphatidylinositol glycan anchor biosynthesis class O)
- PIGQ (phosphatidylinositol glycan anchor biosynthesis class Q)
- PIGS (phosphatidylinositol glycan anchor biosynthesis class S)
- CD1D (CD1d molecule)
- PIGZ (phosphatidylinositol glycan anchor biosynthesis class Z (Gwada blood group))
- PIGY (phosphatidylinositol glycan anchor biosynthesis class Y)
- CPTP (ceramide-1-phosphate transfer protein)
- GM2A (ganglioside GM2 activator)
- CD1B (CD1b molecule)
- GLTPD2 (glycolipid transfer protein domain containing 2)
- PIGN (phosphatidylinositol glycan anchor biosynthesis class N)
- PIGM (phosphatidylinositol glycan anchor biosynthesis class M)
